# mandibulofacial dysostosis with alopecia

Organism: Homo sapiens
Source: Rat Genome Database disease ontology annotations
Evidence codes: IAGP association of genotype and phenotype; ISS sequence or structural similarity

A syndrome characterized by malar and mandibular hypoplasia, typically associated with abnormalities of the ears and eyelids, and with alopecia.

Genes annotated directly (1):
- EDNRA (endothelin receptor type A): IAGP from ClinVar; IAGP from OMIM; IAGP from ClinVar PMID:25741868; 1 more

Identifier: DOID:0060365
Synonyms: MFDA
Parent terms: is a syndrome; is a Mandibulofacial Dysostosis; is a alopecia
